Organism: Mus musculus
Source: miEAA, miRTarBase mature

microRNAs (19):
- mmu-miR-3097-3p
- mmu-miR-466g
- mmu-miR-148a-3p
- mmu-miR-329-3p
- mmu-miR-883a-5p
- mmu-miR-5119
- mmu-miR-3473c
- mmu-miR-1960
- mmu-miR-466o-3p
- mmu-miR-362-3p
- mmu-miR-466f-3p
- mmu-miR-466m-3p
- mmu-miR-152-3p
- mmu-miR-377-3p
- mmu-miR-466i-3p
- mmu-miR-148b-3p
- mmu-miR-342-3p
- mmu-miR-3071-5p
- mmu-miR-717

microRNA set: Ociad2
